Organism: Homo sapiens
Source: Enrichr library Jensen DISEASES
Set type: genes associated with a disease
Resource: http://diseases.jensenlab.org/

Genes (63):
- FKBPL (FKBP prolyl isomerase like)
- RETNLB (resistin like beta)
- C6orf15 (chromosome 6 open reading frame 15)
- TRIM15 (tripartite motif containing 15)
- DDR1 (discoidin domain receptor tyrosine kinase 1)
- SMOC2 (SPARC related modular calcium binding 2)
- MUC21 (mucin 21, cell surface associated)
- RNF5 (ring finger protein 5)
- TSBP1 (testis expressed basic protein 1)
- AGPAT1 (1-acylglycerol-3-phosphate O-acyltransferase 1)
- C1QTNF6 (C1q and TNF related 6)
- FOXP1 (forkhead box P1)
- RNASET2 (ribonuclease T2)
- ZNF385B (zinc finger protein 385B)
- BACH2 (BACH transcriptional regulator 2)
- CASP7 (caspase 7)
- GZMB (granzyme B)
- ADPRH (ADP-ribosylarginine hydrolase)
- SLC1A2 (solute carrier family 1 member 2)
- HLA-G (major histocompatibility complex, class I, G)
- HLA-DRB1 (major histocompatibility complex, class II, DR beta 1)
- TG (thyroglobulin)
- ZMIZ1 (zinc finger MIZ-type containing 1)
- MICA (MHC class I polypeptide-related sequence A)
- TICAM1 (TIR domain containing adaptor molecule 1)
- RPP21 (ribonuclease P subunit p21)
- TRIM26 (tripartite motif containing 26)
- VARS2 (valyl-tRNA synthetase 2, mitochondrial)
- GTF2H4 (general transcription factor IIH subunit 4)
- TYR (tyrosinase)
- TNXB (tenascin XB)
- FANCA (FA complementation group A)
- SH2B3 (SH2B adaptor protein 3)
- HUNK (hormonally up-regulated Neu-associated kinase)
- HLA-DQA1 (major histocompatibility complex, class II, DQ alpha 1)
- ATAT1 (alpha tubulin acetyltransferase 1)
- FAP (fibroblast activation protein alpha)
- RERE (arginine-glutamic acid dipeptide repeats)
- CCHCR1 (coiled-coil alpha-helical rod protein 1)
- IER3 (immediate early response 3)
- HLA-A (major histocompatibility complex, class I, A)
- IKZF4 (IKAROS family zinc finger 4)
- ZC3H7B (zinc finger CCCH-type containing 7B)
- ATP6V1G2 (ATPase H+ transporting V1 subunit G2)
- NEU1 (neuraminidase 1)
- RAB5B (RAB5B, member RAS oncogene family)
- BTNL2 (butyrophilin like 2)
- CCR6 (C-C motif chemokine receptor 6)
- PTPN22 (protein tyrosine phosphatase non-receptor type 22)
- POU5F1 (POU class 5 homeobox 1)
- LPP (LIM domain containing preferred translocation partner in lipoma)
- IL2RA (interleukin 2 receptor subunit alpha)
- TRIM31 (tripartite motif containing 31)
- HERC2 (HECT and RLD domain containing E3 ubiquitin protein ligase 2)
- HLA-E (major histocompatibility complex, class I, E)
- SLC44A4 (solute carrier family 44 member 4)
- ATF6B (activating transcription factor 6 beta)
- MUCL3 (mucin like 3)
- NOTCH4 (notch receptor 4)
- SUOX (sulfite oxidase)
- EGFL8 (EGF like domain multiple 8)
- UBASH3A (ubiquitin associated and SH3 domain containing A)
- ATXN2 (ataxin 2)

Gene set: Vitiligo
